# GO0048487 beta tubulin binding

Organism: Homo sapiens
Source: miEAA, miRWalk GO mature

microRNAs (49):
- hsa-let-7a-5p
- hsa-let-7b-5p
- hsa-let-7e-5p
- hsa-miR-1-3p
- hsa-miR-103a-3p
- hsa-miR-106b-5p
- hsa-miR-122-5p
- hsa-miR-124-3p
- hsa-miR-125b-5p
- hsa-miR-128-3p
- hsa-miR-132-3p
- hsa-miR-148b-3p
- hsa-miR-149-5p
- hsa-miR-155-5p
- hsa-miR-15b-5p
- hsa-miR-16-5p
- hsa-miR-17-5p
- hsa-miR-181a-5p
- hsa-miR-186-5p
- hsa-miR-18a-5p
- hsa-miR-192-5p
- hsa-miR-193b-3p
- hsa-miR-21-5p
- hsa-miR-215-5p
- hsa-miR-22-3p
- hsa-miR-221-3p
- hsa-miR-222-3p
- hsa-miR-25-3p
- hsa-miR-26b-5p
- hsa-miR-296-3p
- hsa-miR-30a-5p
- hsa-miR-30c-5p
- hsa-miR-324-5p
- hsa-miR-328-3p
- hsa-miR-330-5p
- hsa-miR-331-3p
- hsa-miR-335-5p
- hsa-miR-339-5p
- hsa-miR-340-5p
- hsa-miR-342-3p
- hsa-miR-34a-5p
- hsa-miR-374b-5p
- hsa-miR-421
- hsa-miR-433-3p
- hsa-miR-484
- hsa-miR-505-3p
- hsa-miR-615-3p
- hsa-miR-877-3p
- hsa-miR-92a-3p
